# Fanconi anemia complementation group W

Organism: Homo sapiens
Source: Alliance of Genome Resources disease annotations
Evidence codes: IAGP association of genotype and phenotype

A Fanconi anemia that has material basis in compound heterozygous mutation in the RFWD3 gene on chromosome 16q23.

Associated genes (1):
- RFWD3 (ring finger and WD repeat domain 3): implicated, IAGP

Identifier: DOID:0060978
Synonyms: FANCW; RFWD3-RELATED CONDITION
Parent terms: is a autosomal recessive disease; is a Fanconi anemia
